Organism: Xenopus laevis
Source: Alliance of Genome Resources disease annotations
Evidence codes: IEA electronic annotation

Associated genes (1):
- mutyh.L (mutY DNA glycosylase L homeolog): implicated via orthology, IEA based on MUTYH (Hsa)

Disease: familial adenomatous polyposis 2
A familial adenomatous polyposis that has material basis in homozygous or compound heterozygous mutation in the MUTYH gene on chromosome 1p34.
Identifier: DOID:0080410
Synonyms: Colorectal Adenomatous Polyposis, Autosomal Recessive; FAP2; multiple colorectal adenomas, autosomal recessive; mutyh-associated polyposis; MUTYH-related attenuated familial adenomatous polyposis; MUTYH-related attenuated familial polyposis coli
Parent terms: is a familial adenomatous polyposis; is a autosomal recessive disease
